# hereditary spastic paraplegia 83

Organism: Mus musculus
Source: Alliance of Genome Resources disease annotations
Evidence codes: IEA electronic annotation

A hereditary spastic paraplegia characterized by progressive lower limb spasticity resulting in gait instability that has material basis in homozygous or compound heterozygous mutation in the HPDL gene on chromosome 1p34.1.

Associated genes (1):
- Hpdl (4-hydroxyphenylpyruvate dioxygenase-like): implicated via orthology, IEA based on HPDL (Hsa)

Identifier: DOID:0112346
Synonyms: spastic paraplegia 83 autosomal recessive; SPG83
Parent terms: is a autosomal recessive disease; is a hereditary spastic paraplegia
